Compound: MIGLITOL
Species: Homo sapiens
Database: DSigDB
Evidence: text mining of abstracts

Genes named with it (5):
- GIP (gastric inhibitory polypeptide): PMID 20519807, 21869539, 23055336, 22051162, 24843527, 24559582
- INS (insulin): PMID 22316114, 22301938, 22721642, 20617348, 21869539, 24843410
- HBB (hemoglobin subunit beta): PMID 24843762, 23574730, 20963449, 24225338, 24559582, 20824296
- GCG (glucagon): PMID 20519807, 20519807, 22351480, 22351480, 20122751, 21126213
- GAA (alpha glucosidase): PMID 20970346, 24551718, 23106358, 21669536, 22276251, 22036121
